Organism: Mus musculus
Source: miEAA, miRPathDB GO Biological process mature

microRNAs (1):
mmu-miR-211-5p

microRNA set: semicircular canal morphogenesis
